# ETS1 (ETS proto-oncogene 1, transcription factor) (part 3 of 11)

Organism: Homo sapiens
Source: GTRD 20.06
Method: at least one ChIP-seq meta-cluster of the factor in the promoter, -1000 to +100 bp from the transcription start site

Bound genes, continued:
CDX2, CDYL, CDYL-AS1, CDYL2, CEACAM1, CEACAM16-AS1, CEACAM19, CEACAM20, CEACAM21, CEACAM22P, CEACAM7, CEBPA, CEBPA-DT, CEBPB, CEBPB-AS1, CEBPD, CEBPE, CEBPG, CEBPZ, CEBPZOS, CECR2, CECR3, CEL, CELA2B, CELA3A,
CELA3B, CELF1, CELF2, CELF2-AS2, CELF3, CELF4, CELF5, CELF6, CELSR1, CELSR2, CELSR3, CEMIP, CEMIP2, CEMP1, CENATAC, CEND1, CENPA, CENPB, CENPBD1P, CENPC, CENPE, CENPF, CENPH, CENPI, CENPK,
CENPL, CENPM, CENPN, CENPO, CENPP, CENPQ, CENPS, CENPS-CORT, CENPT, CENPU, CENPV, CENPW, CENPX, CEP104, CEP112, CEP120, CEP126, CEP128, CEP131, CEP135, CEP15, CEP152, CEP162, CEP164, CEP170,
CEP170B, CEP19, CEP192, CEP192P1, CEP20, CEP250, CEP290, CEP295, CEP295NL, CEP350, CEP41, CEP43, CEP44, CEP55, CEP57, CEP57L1, CEP63, CEP68, CEP70, CEP72, CEP76, CEP78, CEP83, CEP83-DT, CEP85,
CEP85L, CEP89, CEP95, CEP97, CEPT1, CERCAM, CERK, CERKL, CEROX1, CERS1, CERS2, CERS4, CERS5, CERS6, CERT1, CES1, CES2, CES3, CES4A, CES5A, CETN1, CETN2, CETN3, CETN3-AS1, CETP,
CFAP100, CFAP100-DT, CFAP119, CFAP126, CFAP144, CFAP157, CFAP161, CFAP184, CFAP20, CFAP206, CFAP20DC, CFAP210, CFAP221, CFAP251, CFAP263, CFAP276, CFAP298, CFAP298-TCP10L, CFAP299, CFAP300, CFAP36, CFAP410, CFAP418, CFAP418-AS1, CFAP43,
CFAP44, CFAP45, CFAP46, CFAP52, CFAP53, CFAP54, CFAP57, CFAP58, CFAP58-DT, CFAP61, CFAP65, CFAP68, CFAP69, CFAP69P1, CFAP70, CFAP73, CFAP74, CFAP77, CFAP90, CFAP91, CFAP92, CFAP95, CFAP95-DT, CFAP96, CFAP97,
CFAP97D1, CFAP99, CFB, CFDP1, CFH, CFL1, CFL1P1, CFL2, CFLAR, CFLAR-AS1, CFP, CFTR, CGAS, CGB1, CGB7, CGGBP1, CGN, CGNL1, CGREF1, CGRRF1, CH25H, CHAC1, CHAC2, CHAD, CHAF1A,
CHAF1B, CHAMP1, CHCHD1, CHCHD10, CHCHD2, CHCHD2P1, CHCHD2P5, CHCHD3, CHCHD4, CHCHD4P5, CHCHD5, CHCHD6, CHCHD7, CHCT1, CHD1, CHD1L, CHD2, CHD3, CHD4, CHD5, CHD6, CHD7, CHD8, CHD9, CHD9NB,
CHDH, CHEK1, CHEK2, CHERP, CHFR, CHGA, CHGB, CHI3L1, CHI3L2, CHIC1, CHIC2, CHID1, CHILL1, CHIT1, CHKA, CHKB, CHKB-CPT1B, CHKB-DT, CHLSN, CHM, CHML, CHMP1A, CHMP1B, CHMP1B2P, CHMP2A,
CHMP2B, CHMP3, CHMP4A, CHMP4B, CHMP4C, CHMP5, CHMP6, CHMP7, CHN1, CHN2, CHORDC1, CHP1, CHP2, CHPF, CHPF2, CHPT1, CHRAC1, CHRD, CHRDL2, CHRM1, CHRM1-AS1, CHRM3-AS2, CHRM4, CHRNA1, CHRNA10,
CHRNA2, CHRNA3, CHRNA4, CHRNA5, CHRNA6, CHRNA7, CHRNB1, CHRNB2, CHRNB4, CHRNE, CHRNG, CHROMR, CHST1, CHST10, CHST11, CHST12, CHST13, CHST14, CHST15, CHST2, CHST3, CHST4, CHST6, CHST7, CHST8,
CHST9, CHSY1, CHSY3, CHTF18, CHTF8, CHTOP, CHUK, CHURC1, CHURC1-FNTB, CIAO1, CIAO2A, CIAO2B, CIAO3, CIAPIN1, CIART, CIB1, CIB2, CIB4, CIBAR1, CIBAR1-DT, CIC, CICP12, CIDEA, CIDEB, CIDEC,
CIDECP1, CIITA, CILK1, CILP, CIMAP1B, CIMAP1C, CIMAP3, CIMIP2A, CIMIP2B, CIMIP2C, CIMIP4, CIMIP5, CIMIP6, CINP, CIP2A, CIPC, CIR1P3, CIRBP, CIRBP-AS1, CIROP, CIROZ, CIRSR, CISD1, CISD2, CISD3,
CISH, CISTR, CIT, CITED1, CITED2, CITED4, CIZ1, CKAP2, CKAP2-DT, CKAP2L, CKAP2LP1, CKAP4, CKAP5, CKB, CKLF, CKLF-CMTM1, CKM, CKMT2, CKMT2-AS1, CKS1B, CKS2, CLASP1, CLASP2, CLASRP, CLBA1,
CLCA1, CLCA2, CLCA3P, CLCC1, CLCF1, CLCN1, CLCN2, CLCN3, CLCN4, CLCN5, CLCN6, CLCN7, CLCNKB, CLDN1, CLDN10, CLDN10-AS1, CLDN11, CLDN12, CLDN14, CLDN14-AS1, CLDN15, CLDN16, CLDN19, CLDN2, CLDN23,
CLDN4, CLDN5, CLDN6, CLDN7, CLDND1, CLDND1-AS1, CLDND2, CLEC10A, CLEC11A, CLEC12A, CLEC12B, CLEC14A, CLEC16A, CLEC17A, CLEC19A, CLEC1A, CLEC20A, CLEC2B, CLEC2D, CLEC2L, CLEC3A, CLEC3B, CLEC4A, CLEC4E, CLEC4GP1,
CLEC4OP, CLEC7A, CLEC9A, CLGN, CLHC1, CLIC1, CLIC3, CLIC4, CLIC5, CLINT1, CLIP1, CLIP2, CLIP3, CLIP4, CLK1, CLK2, CLK3, CLK4, CLMAT3, CLMB, CLMN, CLMP, CLN3, CLN5, CLN6,
CLN8, CLN8-AS1, CLNK, CLNS1A, CLOCK, CLP1, CLPB, CLPP, CLPSL1, CLPSL2, CLPTM1, CLPTM1L, CLPX, CLSPN, CLSTN1, CLSTN3, CLTA, CLTB, CLTC, CLTCL1, CLU, CLUH, CLUHP3, CLUL1, CLVS1,
CLVS2, CLXN, CLYBL, CMAHP, CMAS, CMBL, CMC1, CMC2, CMC4, CMIP, CMKLR1, CMKLR2, CMPK1, CMPK1P2, CMPK2, CMTM2, CMTM3, CMTM4, CMTM6, CMTM7, CMTM8, CMTR1, CMTR2, CMYA5, CNBD2,
CNBP, CNDP2, CNEP1R1, CNGA1, CNGA3, CNGA4, CNGB1, CNIH1, CNIH2, CNIH3, CNIH3-AS2, CNIH4, CNKSR1, CNKSR2, CNKSR3, CNN1, CNN2, CNN3, CNNM1, CNNM2, CNNM3, CNNM4, CNOT1, CNOT10, CNOT11,
CNOT12, CNOT2, CNOT3, CNOT4, CNOT6, CNOT6L, CNOT7, CNOT8, CNOT9, CNP, CNPPD1, CNPY1, CNPY2, CNPY3, CNPY4, CNR1, CNR2, CNRIP1, CNST, CNTD1, CNTFR, CNTLN, CNTN2, CNTN4, CNTN5,
CNTNAP1, CNTNAP2, CNTNAP5, CNTRL, CNTROB, COA1, COA3, COA4, COA5, COA6, COA6-AS1, COA7, COA8, COASY, COBLL1, COCH, COG1, COG2, COG3, COG4, COG5, COG6, COG7, COG8, COIL,
COL10A1, COL11A1, COL11A2, COL11A2P1, COL12A1, COL13A1, COL14A1, COL15A1, COL16A1, COL17A1, COL18A1, COL18A1-AS2, COL19A1, COL1A1, COL1A2, COL20A1, COL21A1, COL22A1, COL23A1, COL24A1, COL25A1, COL25A1-DT, COL27A1, COL28A1, COL2A1,
COL3A1, COL4A1, COL4A2, COL4A3, COL4A4, COL4A5, COL4A6, COL5A1, COL5A2, COL5A3, COL6A1, COL6A2, COL6A3, COL6A4P1, COL6A5, COL6A6, COL7A1, COL8A1, COL8A2, COL9A1, COL9A2, COL9A3, COLCA1, COLEC11, COLEC12,
COLGALT1, COLGALT2, COLQ, COMMD1, COMMD10, COMMD2, COMMD3, COMMD3-BMI1, COMMD4, COMMD5, COMMD6, COMMD6P1, COMMD7, COMMD8, COMMD9, COMP, COMT, COMTD1, COP1, COPA, COPB1, COPB2, COPB2-DT, COPE, COPG1,
COPG2, COPRS, COPS2, COPS3, COPS3P1, COPS4, COPS5, COPS6, COPS7A, COPS7B, COPS8, COPS8-DT, COPS9, COPZ1, COPZ2, COQ10A, COQ10B, COQ2, COQ3, COQ4, COQ5, COQ6, COQ7, COQ7-DT, COQ8A,
COQ8B, COQ9, CORIN, CORO1A, CORO1B, CORO1C, CORO2A, CORO2B, CORO6, CORO7, CORO7-PAM16, COSMOC, COTL1, COX10, COX10-DT, COX11, COX14, COX15, COX16, COX17, COX18, COX19, COX20, COX4I1, COX5A,
COX5B, COX5BP2, COX6A1, COX6B1, COX6B1P6, COX6B2, COX6C, COX6CP12, COX6CP15, COX6CP18, COX6CP5, COX6CP7, COX7A1, COX7A2, COX7A2L, COX7B, COX7C, COX7CP3, COX8A, COXFA4, COXFA4L2, COXFA4L3, CP, CPA3, CPA6,
CPAMD8, CPAP, CPB1, CPB2-AS1, CPD, CPE, CPEB1, CPEB1-AS1, CPEB2, CPEB2-DT, CPEB3, CPEB4, CPED1, CPLANE1, CPLANE2, CPLX1, CPLX2, CPLX3, CPM, CPN1, CPNE1, CPNE2, CPNE3, CPNE4, CPNE5,
CPNE7, CPNE8, CPNE9, CPOX, CPPED1, CPQ, CPS1, CPSF1, CPSF2, CPSF3, CPSF4, CPSF6, CPSF7, CPT1A, CPT1B, CPT1C, CPT2, CPTP, CPVL, CPVL-AS2, CPXCR1, CPXM1, CPXM2, CR1, CR1L,
CR2, CR559946.1, CR559946.2, CRABP1, CRABP2, CRACD, CRACDL, CRACR2A, CRACR2B, CRADD, CRAMP1, CRAT, CRB1, CRB2, CRB3, CRBN, CRCP, CREB1, CREB3, CREB3L1, CREB3L2, CREB3L3, CREB3L4, CREB5, CREBBP,
CREBL2, CREBRF, CREBZF, CREG1, CREG2, CRELD1, CRELD2, CREM, CRH, CRHBP, CRIM1, CRIM1-DT, CRIP1, CRIP2, CRIP3, CRIPT, CRIPTO, CRISPLD1, CRISPLD2, CRK, CRKL, CRLF1, CRLF2, CRLF3, CRLS1,
CRMP1, CRNKL1, CROCC, CROCCP2, CROCCP3, CROT, CRPPA, CRPPA-AS1, CRTAM, CRTAP, CRTC1, CRTC2, CRTC3, CRTC3-AS1, CRY1, CRY2, CRYAB, CRYBA1, CRYBA2, CRYBB2P1, CRYBB3, CRYBG1, CRYBG2, CRYBG3, CRYGA,
CRYGB, CRYGN, CRYGS, CRYL1, CRYM, CRYZ, CRYZL1, CRYZL2P, CRYZL2P-SEC16B, CS, CSAD, CSDC2, CSDE1, CSE1L, CSE1L-DT, CSF1, CSF1R, CSF2, CSF2RB, CSF3, CSF3R, CSGALNACT1, CSGALNACT2, CSGALNACT2-DT, CSH2,
CSHL1, CSK, CSKMT, CSMD1, CSMD2, CSMD3, CSNK1A1, CSNK1D, CSNK1E, CSNK1G1, CSNK1G2, CSNK1G3, CSNK2A1, CSNK2A2, CSNK2A3, CSNK2B, CSPG4, CSPG4P13, CSPG5, CSPP1, CSRNP1, CSRNP2, CSRNP3, CSRP1, CSRP1-AS1,
CSRP2, CST13P, CST3, CST5, CST7, CST8, CST9, CST9LP2, CSTA, CSTB, CSTBP1, CSTF1, CSTF2, CSTF2T, CSTF3, CSTF3-DT, CSTP2, CSTPP1, CT45A10, CT62, CT66, CT69, CT70, CT75, CTAGE1,
CTAGE10P, CTB-30L5.1, CTBP1, CTBP1-DT, CTBP2, CTBP2P4, CTBS, CTC1, CTCF, CTCFL, CTDNEP1, CTDP1, CTDP1-DT, CTDSP1, CTDSP2, CTDSPL, CTDSPL2, CTF1, CTF2P, CTH, CTHRC1, CTHRC1P1, CTIF, CTLA4, CTNNA1,
CTNNA1-AS1, CTNNA2, CTNNAL1, CTNNB1, CTNNBIP1, CTNNBL1, CTNND1, CTNND2, CTNS, CTPS1, CTPS2, CTR9, CTRB1, CTRC, CTSA, CTSB, CTSC, CTSD, CTSE, CTSF, CTSG, CTSH, CTSK, CTSL, CTSLP3,
CTSO, CTSS, CTSV, CTSW, CTSZ, CTTN, CTTNBP2, CTTNBP2NL, CTU1, CTU2, CTXN1, CTXN2, CTXN3, CTXND1, CTXND2, CU104787.1, CUEDC1, CUEDC2, CUL1, CUL2, CUL3, CUL4A, CUL4B, CUL5, CUL7,
CUL9, CUTA, CUTALP, CUTC, CUX1, CUX2, CWC15, CWC22, CWC25, CWC27, CWF19L1, CWF19L2, CWH43, CX3CL1, CX3CR1, CXADR, CXCL1, CXCL11, CXCL14, CXCL16, CXCL2, CXCL3, CXCL5, CXCL6, CXCL8,
CXCR1, CXCR2, CXCR3, CXCR4, CXCR5, CXCR6, CXorf38, CXorf58, CXXC1, CXXC4, CXXC5, CXXC5-AS1, CYB561, CYB561A3, CYB561D1, CYB561D2, CYB5A, CYB5B, CYB5D1, CYB5D2, CYB5R1, CYB5R2, CYB5R3, CYB5R4, CYB5R5,
CYBA, CYBC1, CYBRD1, CYC1, CYCS, CYCSP5, CYCSP55, CYFIP1, CYFIP2, CYGB, CYLD, CYLD-AS1, CYMP, CYMP-AS1, CYP11A1, CYP11B1, CYP19A1, CYP1A1, CYP1B1, CYP1B1-AS1, CYP20A1, CYP24A1, CYP26A1, CYP26B1, CYP26C1,
CYP27A1, CYP27B1, CYP27C1, CYP2A6, CYP2A7, CYP2AB1P, CYP2B6, CYP2B7P, CYP2C61P, CYP2D8P, CYP2E1, CYP2J2, CYP2R1, CYP2S1, CYP2T1P, CYP2U1, CYP2U1-AS1, CYP2W1, CYP39A1, CYP3A4, CYP3A43, CYP3A51P, CYP46A1, CYP4A11, CYP4A27P,
CYP4A44P, CYP4B1, CYP4F11, CYP4F12, CYP4F26P, CYP4F3, CYP4F36P, CYP4F8, CYP4V2, CYP4X1, CYP51A1, CYP51A1-AS1, CYREN, CYRIA, CYRIB, CYS1, CYSLTR2, CYSRT1, CYSTM1, CYTH1, CYTH2, CYTH3, CYTH4, CYTIP, CYTL1,
CYTOR, CYYR1, CYYR1-AS1, CZIB, CZIB-DT, D21S2088E, D2HGDH, DAAM1, DAAM2, DAAM2-AS1, DAB1, DAB2, DAB2IP, DACH1, DACT1, DACT2, DACT3-AS1, DAD1, DAG1, DAGLA, DAGLB, DALRD3, DANCR, DAND5, DANT2,
DAO, DAOA, DAP, DAP-DT, DAP3, DAPK1, DAPK2, DAPK3, DAPL1, DAPP1, DARS1, DARS1-AS1, DARS2, DAW1, DAXX, DAZAP1, DAZAP2, DBF4, DBF4B, DBF4P3, DBI, DBIL5P, DBIL5P2, DBN1, DBNDD1,
DBNDD2, DBNL, DBP, DBR1, DBT, DBX2, DCAF1, DCAF11, DCAF12, DCAF13, DCAF15, DCAF16, DCAF17, DCAF4, DCAF4L1, DCAF4L2, DCAF5, DCAF6, DCAF7, DCAF8, DCAKD, DCBLD1, DCBLD2, DCC, DCDC1,
DCDC2, DCDC2B, DCHS1, DCHS2, DCK, DCLK1, DCLK2, DCLRE1A, DCLRE1B, DCLRE1C, DCP1A, DCP1B, DCP2, DCPH1, DCPS, DCST1, DCST2, DCSTAMP, DCTD, DCTN1, DCTN2, DCTN3, DCTN4, DCTN5, DCTN6,
DCTN6-DT, DCTPP1, DCUN1D1, DCUN1D2, DCUN1D3, DCUN1D4, DCUN1D5, DCXR, DCXR-DT, DDA1, DDAH1, DDAH2, DDB1, DDB2, DDC, DDC-AS1, DDERMMAL, DDHD1, DDHD1-DT, DDHD2, DDI2, DDIAS, DDIT3, DDIT4, DDIT4-AS1,
DDIT4L, DDIT4L-AS1, DDN, DDN-AS1, DDOST, DDR1, DDR2, DDRGK1, DDX1, DDX10, DDX10P2, DDX11, DDX11-AS1, DDX11L10, DDX11L17, DDX11L5, DDX17, DDX18, DDX19A, DDX19A-DT, DDX19B, DDX20, DDX21, DDX23, DDX24,
DDX25, DDX27, DDX28, DDX31, DDX39A, DDX39B, DDX39B-AS1, DDX39BP2, DDX3X, DDX3Y, DDX4, DDX41, DDX42, DDX43, DDX46, DDX47, DDX49, DDX5, DDX50, DDX51, DDX52, DDX54, DDX55, DDX56, DDX59,
DDX59-AS1, DDX6, DDX60, DDX60L, DEAF1, DECR1, DECR2, DEDD, DEDD2, DEF6, DEF8, DEFA1B, DEFB1, DEFB109F, DEFB121, DEFB123, DEFB130C, DEGS1, DEK, DELE1, DELEC1, DEMA1, DENND10, DENND11, DENND1A,
DENND1B, DENND1C, DENND2A, DENND2B, DENND2C, DENND2D, DENND3, DENND3-AS1, DENND4A, DENND4B, DENND4C, DENND5A, DENND5B, DENND5B-AS1, DENND6A, DENND6A-DT, DENND6B, DENR, DEPDC1, DEPDC1-AS1, DEPDC1B, DEPDC4, DEPDC5, DEPDC7, DEPP1,
DEPTOR, DERA, DERL1, DERL2, DERL3, DES, DESI1, DESI2, DET1, DEUP1, DEXI, DFFA, DFFB, DGAT1, DGAT2, DGAT2-DT, DGAT2L6, DGCR11, DGCR2, DGCR6L, DGCR8, DGKA, DGKB, DGKD, DGKE,
DGKG, DGKH, DGKI, DGKQ, DGKZ, DGLUCY, DGUOK, DGUOK-AS1, DHCR24, DHCR7, DHCR7-DT, DHDDS, DHDH, DHFR, DHFR2, DHH, DHH-AS1, DHODH, DHPS, DHRS1, DHRS11, DHRS12, DHRS13, DHRS2, DHRS3,
DHRS4, DHRS4-AS1, DHRS4L1, DHRS4L2, DHRS7, DHRS7B, DHRS9, DHTKD1, DHX15, DHX16, DHX29, DHX30, DHX32, DHX33, DHX34, DHX35, DHX36, DHX37, DHX38, DHX40, DHX57, DHX58, DHX8, DHX9, DIABLO,
DIAPH1, DIAPH1-AS1, DIAPH2, DIAPH2-AS1, DIAPH3, DICER1, DICER1-AS1, DIDO1, DIMT1, DIMT1P1, DIO1, DIO2, DIO2-AS1, DIO3OS, DIP2A, DIP2A-IT1, DIP2B, DIP2C, DIP2C-AS1, DIPK1A, DIPK1B, DIPK2A, DIPK2B, DIRAS2, DIRAS3,
DIRC3, DIS3, DIS3L, DIS3L-AS1, DIS3L2, DISC1, DISP1, DISP2, DISP3, DIXDC1, DKC1, DKFZP434A062, DKK1, DKK2, DKK2-AS2, DKK3, DKK4, DKKL1, DLAT, DLC1, DLD, DLEC1, DLEU2, DLG1, DLG1-AS1,
DLG2, DLG3, DLG4, DLG5, DLGAP1, DLGAP1-AS3, DLGAP1-AS6, DLGAP4, DLGAP4-AS1, DLGAP5, DLK2, DLL1, DLL3, DLL4, DLST, DLX1, DLX2, DLX2-DT, DLX3, DLX4, DLX5, DLX6, DMAC2, DMAC2L, DMAP1,
DMBT1, DMC1, DMD, DMGDH, DMKN, DMPK, DMRT2, DMRT3, DMRTA1, DMRTA2, DMTF1, DMTF1-AS1, DMTN, DMWD, DMXL1, DMXL2, DNA2, DNAAF1, DNAAF10, DNAAF11, DNAAF19, DNAAF2, DNAAF3, DNAAF4, DNAAF4-CCPG1,
DNAAF5, DNAAF6, DNAAF8, DNAAF9, DNAH1, DNAH10, DNAH11, DNAH12, DNAH14, DNAH17, DNAH2, DNAH3, DNAH5, DNAH6, DNAH7, DNAH8, DNAH9, DNAI1, DNAI2, DNAI3, DNAI4, DNAI7, DNAJA1, DNAJA2, DNAJA2-DT,
DNAJA3, DNAJA4, DNAJA4-DT, DNAJB1, DNAJB11, DNAJB12, DNAJB13, DNAJB14, DNAJB2, DNAJB4, DNAJB5, DNAJB5-DT, DNAJB6, DNAJB6P5, DNAJB6P7, DNAJB7, DNAJB9, DNAJC1, DNAJC10, DNAJC11, DNAJC12, DNAJC13, DNAJC14, DNAJC16, DNAJC17,
DNAJC18, DNAJC19, DNAJC2, DNAJC21, DNAJC22, DNAJC24, DNAJC25, DNAJC25-GNG10, DNAJC27, DNAJC27-AS1, DNAJC28, DNAJC3, DNAJC3-DT, DNAJC30, DNAJC4, DNAJC5, DNAJC6, DNAJC7, DNAJC8, DNAJC9, DNAJC9-AS1, DNAL1, DNAL4, DNALI1, DNASE1,
DNASE1L1, DNASE1L3, DNASE2, DND1, DNER, DNHD1, DNLZ, DNM1, DNM1L, DNM1P46, DNM2, DNM3, DNMBP, DNMBP-AS1, DNMT1, DNMT3A, DNMT3B, DNPEP, DNPEP-AS1, DNPH1, DNTTIP1, DNTTIP2, DOC2A, DOC2B, DOCK1,
DOCK10, DOCK11, DOCK11P1, DOCK2, DOCK3, DOCK4, DOCK5, DOCK6, DOCK7, DOCK7-DT, DOCK8, DOCK9, DOHH, DOK1, DOK2, DOK3, DOK4, DOK5, DOK6, DOK7, DOLK, DOLPP1, DONSON, DOP1A, DOP1B,
DORIP1, DOT1L, DPAGT1, DPCD, DPEP1, DPEP2, DPEP2NB, DPF1, DPF2, DPF3, DPH1, DPH2, DPH3, DPH5, DPH5-DT, DPH6, DPH6-DT, DPH7, DPM1, DPM2, DPM3, DPP3, DPP4, DPP7, DPP8,
DPP9, DPPA2, DPPA3P3, DPPA3P6, DPPA3P7, DPPA4, DPPA4P2, DPT, DPY19L1, DPY19L2, DPY19L2P1, DPY19L2P2, DPY19L2P3, DPY19L2P4, DPY19L2P5, DPY19L3, DPY19L3-DT, DPY19L4, DPY19L4P1, DPY30, DPYD, DPYSL2, DPYSL3, DPYSL5, DQX1,
DR1, DRAM1, DRAM2, DRAP1, DRAXIN, DRC1, DRC10, DRC11, DRC12, DRC2, DRC3, DRC4, DRC5, DRC7, DRC8, DRC9, DRD1, DRD2, DRD3, DRD4, DRG1, DRG2, DROSHA, DSC2, DSC3,
DSCAM, DSCAML1, DSCC1, DSCR4, DSCR8, DSCR9, DSE, DSEL, DSEL-AS1, DSG1-AS1, DSG2, DSG3, DSN1, DSP, DSP-AS1, DST, DSTN, DSTNP3, DSTYK, DTD1, DTD2, DTHD1, DTL, DTNA, DTNA-AS1,
DTNB, DTNBP1, DTWD1, DTWD2, DTX1, DTX2, DTX3, DTX3L, DTX4, DTYMK, DUBR, DUOX1, DUOX2, DUOXA1, DUS1L, DUS2, DUS3L, DUS4L, DUSP1, DUSP10, DUSP11, DUSP12, DUSP13B, DUSP14, DUSP15,
DUSP16, DUSP18, DUSP19, DUSP2, DUSP22, DUSP23, DUSP26, DUSP28, DUSP29, DUSP3, DUSP4, DUSP5, DUSP6, DUSP7, DUSP8, DUSP9, DUT, DUT-AS1, DUTP6, DUX4L18, DUX4L34, DVL1, DVL2, DVL3, DXO,
DYDC1, DYDC2, DYM, DYM-AS1, DYNC1H1, DYNC1I1, DYNC1I2, DYNC1LI1, DYNC1LI2, DYNC1LI2-DT, DYNC2H1, DYNC2I1, DYNC2I2, DYNC2LI1, DYNLL1, DYNLL2, DYNLL2-DT, DYNLRB1, DYNLRB2, DYNLT1, DYNLT2, DYNLT2B, DYNLT3, DYNLT4, DYNLT5,
DYRK1A, DYRK1B, DYRK2, DYRK3, DYRK3-AS1, DYRK4, DYSF, DZANK1, DZIP1, DZIP1L, DZIP3, E2F1, E2F2, E2F3, E2F4, E2F5, E2F6, E2F7, E2F8, E4F1, EAF1, EAF2, EAPP, EARS2, EBAG9,
EBF1, EBF2, EBF3, EBF4, EBI3, EBLN3P, EBNA1BP2, EBP, EBPL, ECD, ECE1, ECE2, ECEL1, ECEL1P2, ECH1, ECHDC1, ECHDC2, ECHDC3, ECHS1, ECI1, ECI2, ECI2-DT, ECM1, ECM2, ECPAS,
ECSCR, ECSIT, ECT2, ECT2L, EDA, EDARADD, EDC3, EDC4, EDDM13, EDDM3A, EDDM3B, EDEM1, EDEM2, EDEM3, EDF1, EDIL3, EDIL3-DT, EDN1, EDNRA, EDNRB, EDRF1, EDRF1-DT, EEA1, EED, EEF1A1,
EEF1A1P23, EEF1A1P24, EEF1A1P36, EEF1A1P4, EEF1A1P44, EEF1A1P45, EEF1A2, EEF1AKMT1, EEF1AKMT2, EEF1AKMT3, EEF1B2, EEF1D, EEF1DP2, EEF1DP7, EEF1E1, EEF1G, EEF2, EEF2K, EEF2KMT, EEFSEC, EEIG1, EEIG2, EEPD1, EFCAB10, EFCAB11,
EFCAB12, EFCAB13, EFCAB14, EFCAB14-AS1, EFCAB5, EFCAB6, EFCAB6-DT, EFCAB7, EFCAB8, EFCAB9, EFCC1, EFEMP1, EFEMP2, EFHB, EFHC1, EFHC2, EFHD1, EFHD2, EFL1, EFNA1, EFNA2, EFNA3, EFNA4, EFNA4-EFNA3, EFNA5,
EFNB1, EFNB2, EFNB3, EFR3A, EFR3B, EFS, EFTUD2, EGF, EGFL7, EGFL8, EGFLAM, EGFLAM-AS2, EGFLAM-AS4, EGFLAM-AS5, EGFR, EGILA, EGLN1, EGLN2, EGLN3, EGOT, EGR1, EGR2, EGR3, EGR4, EHBP1,
EHBP1-AS1, EHBP1L1, EHD1, EHD2, EHD3, EHD4, EHD4-AS1, EHF, EHHADH, EHMT1, EHMT2, EI24, EID1, EID2, EID2B, EIF1, EIF1AD, EIF1AX, EIF1AX-AS1, EIF1AY, EIF1B, EIF2A, EIF2AK1, EIF2AK2, EIF2AK3,
EIF2AK3-DT, EIF2AK4, EIF2B1, EIF2B2, EIF2B3, EIF2B4, EIF2B5, EIF2D, EIF2S1, EIF2S2, EIF2S3, EIF2S3B, EIF3A, EIF3B, EIF3D, EIF3E, EIF3EP2, EIF3EP4, EIF3F, EIF3G, EIF3H, EIF3I, EIF3J, EIF3J-DT, EIF3K,
EIF3L, EIF3M, EIF4A1, EIF4A1P1, EIF4A1P12, EIF4A2, EIF4A3, EIF4B, EIF4BP4, EIF4E, EIF4E1B, EIF4E2, EIF4E3, EIF4EBP1, EIF4EBP2, EIF4EBP3, EIF4ENIF1, EIF4G1, EIF4G2, EIF4G3, EIF4H, EIF5, EIF5A, EIF5A2, EIF5B,
EIF6, EIPR1, ELAC1, ELAC2, ELANE, ELAPOR1, ELAPOR2, ELAVL1, ELAVL2, ELAVL3, ELAVL4, ELF1, ELF2, ELF3, ELF4, ELFN1, ELFN1-AS1, ELFN2, ELK1, ELK3, ELK4, ELL, ELL2, ELL3, ELMO1,
ELMO2, ELMO3, ELMOD1, ELMOD2, ELMOD3, ELN, ELN-AS1, ELOA, ELOA-AS1, ELOB, ELOC, ELOF1, ELOVL1, ELOVL2, ELOVL2-AS1, ELOVL3, ELOVL4, ELOVL5, ELOVL6, ELOVL7, ELP1, ELP2, ELP3, ELP4, ELP5,
ELP6, EMB, EMBP1, EMC1, EMC1-AS1, EMC10, EMC2, EMC3, EMC4, EMC6, EMC7, EMC8, EMC9, EMCN, EMD, EME1, EME2, EMG1, EMG1-1, EMID1, EMILIN1, EMILIN2, EML1, EML2, EML2-AS1,
EML3, EML4, EML4-AS1, EML5, EML6, EMP1, EMP2, EMP3, EMSY, EMSY-DT, EMX1, EMX2, EMX2OS, EN1, EN2, EN2-DT, ENAH, ENC1, ENDOD1, ENDOG, ENDOU, ENDOV, ENG, ENGASE, ENHO,
ENKD1, ENKUR, ENO1, ENO1-AS1, ENO2, ENO3, ENO4, ENOPH1, ENOSF1, ENOX1, ENOX2, ENPEP, ENPP1, ENPP2, ENPP3, ENPP4, ENPP5, ENPP7, ENPP7P8, ENSA, ENSG00000004866, ENSG00000063587, ENSG00000064489, ENSG00000100101, ENSG00000103472,
ENSG00000105694, ENSG00000105793, ENSG00000105889, ENSG00000105988, ENSG00000106540, ENSG00000108516, ENSG00000111671, ENSG00000111780, ENSG00000111850, ENSG00000112541, ENSG00000115239, ENSG00000116957, ENSG00000118976, ENSG00000119812, ENSG00000120341, ENSG00000120709, ENSG00000122043, ENSG00000123009, ENSG00000124224, ENSG00000124593, ENSG00000125514, ENSG00000125695, ENSG00000130201, ENSG00000130703, ENSG00000132832,
ENSG00000133808, ENSG00000133961, ENSG00000137843, ENSG00000139323, ENSG00000139656, ENSG00000140650, ENSG00000141858, ENSG00000141979, ENSG00000142539, ENSG00000144455, ENSG00000144785, ENSG00000145075, ENSG00000145391, ENSG00000145979, ENSG00000146147, ENSG00000146521, ENSG00000148362, ENSG00000149557, ENSG00000150526, ENSG00000151067, ENSG00000151327, ENSG00000151611, ENSG00000152926, ENSG00000154874, ENSG00000156273,
ENSG00000157306, ENSG00000158169, ENSG00000158747, ENSG00000159216, ENSG00000159239, ENSG00000159712, ENSG00000162840, ENSG00000163156, ENSG00000163602, ENSG00000164053, ENSG00000164393, ENSG00000164616, ENSG00000165121, ENSG00000166104, ENSG00000166272, ENSG00000166530, ENSG00000166848, ENSG00000166984, ENSG00000167774, ENSG00000167807, ENSG00000168852, ENSG00000169084, ENSG00000169093, ENSG00000170089, ENSG00000170919,
ENSG00000171570, ENSG00000172014, ENSG00000172746, ENSG00000173366, ENSG00000173867, ENSG00000174840, ENSG00000175170, ENSG00000175741, ENSG00000175779, ENSG00000175841, ENSG00000176043, ENSG00000176124, ENSG00000176183, ENSG00000176222, ENSG00000176268, ENSG00000176510, ENSG00000176654, ENSG00000176659, ENSG00000176700, ENSG00000176752, ENSG00000176857, ENSG00000176882, ENSG00000176912, ENSG00000176933, ENSG00000176970,
ENSG00000176998, ENSG00000177261, ENSG00000177337, ENSG00000177418, ENSG00000177447, ENSG00000177738, ENSG00000177776, ENSG00000177822, ENSG00000178082, ENSG00000178130, ENSG00000178596, ENSG00000178636, ENSG00000178734, ENSG00000178882, ENSG00000179038, ENSG00000179082, ENSG00000179277, ENSG00000179342, ENSG00000179899, ENSG00000179997, ENSG00000180071, ENSG00000180385, ENSG00000180867, ENSG00000181135, ENSG00000181222,
ENSG00000181227, ENSG00000181355, ENSG00000181741, ENSG00000182057, ENSG00000182109, ENSG00000182257, ENSG00000182621, ENSG00000182814, ENSG00000183239, ENSG00000183308, ENSG00000183432, ENSG00000183514, ENSG00000183586, ENSG00000183674, ENSG00000183688, ENSG00000184188, ENSG00000184220, ENSG00000184414, ENSG00000184523, ENSG00000185168, ENSG00000185275, ENSG00000185960, ENSG00000186184, ENSG00000186301, ENSG00000186369,
ENSG00000186448, ENSG00000186676, ENSG00000186854, ENSG00000187172, ENSG00000187481, ENSG00000187534, ENSG00000187536, ENSG00000187695, ENSG00000187988, ENSG00000188002, ENSG00000188086, ENSG00000188185, ENSG00000188223, ENSG00000188280, ENSG00000188365, ENSG00000188459, ENSG00000188850, ENSG00000189348, ENSG00000189423, ENSG00000196085, ENSG00000196096, ENSG00000196205, ENSG00000196266, ENSG00000196295, ENSG00000196605,
ENSG00000196741, ENSG00000196826, ENSG00000196951, ENSG00000197099, ENSG00000197182, ENSG00000197376, ENSG00000197445, ENSG00000197536, ENSG00000197582, ENSG00000197692, ENSG00000197815, ENSG00000197882, ENSG00000197912, ENSG00000197943, ENSG00000198106, ENSG00000198211, ENSG00000198923, ENSG00000198948, ENSG00000199415, ENSG00000199691, ENSG00000199719, ENSG00000199975, ENSG00000200084, ENSG00000200304, ENSG00000200867,
ENSG00000200966, ENSG00000201458, ENSG00000201533, ENSG00000201581, ENSG00000201592, ENSG00000201882, ENSG00000202093, ENSG00000202360, ENSG00000203307, ENSG00000203321, ENSG00000203363, ENSG00000203397, ENSG00000203414, ENSG00000203441, ENSG00000203497, ENSG00000203546, ENSG00000203588, ENSG00000203648, ENSG00000203706, ENSG00000203709, ENSG00000203761, ENSG00000203804, ENSG00000204003, ENSG00000204055, ENSG00000204060,
ENSG00000204183, ENSG00000204403, ENSG00000204584, ENSG00000204662, ENSG00000204685, ENSG00000204709, ENSG00000204791, ENSG00000204860, ENSG00000204872, ENSG00000204894, ENSG00000205361, ENSG00000205424, ENSG00000205464, ENSG00000205534, ENSG00000205579, ENSG00000205622, ENSG00000205794, ENSG00000205971, ENSG00000206120, ENSG00000206145, ENSG00000206417, ENSG00000206549, ENSG00000206828, ENSG00000211674, ENSG00000211808,
ENSG00000211829, ENSG00000212127, ENSG00000212371, ENSG00000212555, ENSG00000212572, ENSG00000212789, ENSG00000212978, ENSG00000213016, ENSG00000213025, ENSG00000213026, ENSG00000213032, ENSG00000213050, ENSG00000213058, ENSG00000213060, ENSG00000213063, ENSG00000213089, ENSG00000213091, ENSG00000213144, ENSG00000213148, ENSG00000213153, ENSG00000213160, ENSG00000213170, ENSG00000213174, ENSG00000213204, ENSG00000213205,
ENSG00000213212, ENSG00000213228, ENSG00000213234, ENSG00000213237, ENSG00000213250, ENSG00000213253, ENSG00000213260, ENSG00000213297, ENSG00000213303, ENSG00000213344, ENSG00000213406, ENSG00000213438, ENSG00000213443, ENSG00000213452, ENSG00000213461, ENSG00000213513, ENSG00000213530, ENSG00000213539, ENSG00000213561, ENSG00000213594, ENSG00000213604, ENSG00000213612, ENSG00000213707, ENSG00000213711, ENSG00000213721,
ENSG00000213761, ENSG00000213772, ENSG00000213786, ENSG00000213888, ENSG00000213904, ENSG00000213981, ENSG00000213999, ENSG00000214027, ENSG00000214106, ENSG00000214111, ENSG00000214121, ENSG00000214145, ENSG00000214189, ENSG00000214190, ENSG00000214200, ENSG00000214264, ENSG00000214265, ENSG00000214288, ENSG00000214289, ENSG00000214301, ENSG00000214347, ENSG00000214369, ENSG00000214429, ENSG00000214439, ENSG00000214455,
ENSG00000214465, ENSG00000214533, ENSG00000214534, ENSG00000214549, ENSG00000214559, ENSG00000214578, ENSG00000214581, ENSG00000214593, ENSG00000214646, ENSG00000214659, ENSG00000214759, ENSG00000214772, ENSG00000214788, ENSG00000214796, ENSG00000214807, ENSG00000214812, ENSG00000214815, ENSG00000214826, ENSG00000214881, ENSG00000214900, ENSG00000214908, ENSG00000214999, ENSG00000215002, ENSG00000215006, ENSG00000215057,
ENSG00000215067, ENSG00000215094, ENSG00000215105, ENSG00000215117, ENSG00000215146, ENSG00000215154, ENSG00000215158, ENSG00000215177, ENSG00000215184, ENSG00000215197, ENSG00000215237, ENSG00000215296, ENSG00000215319, ENSG00000215351, ENSG00000215380, ENSG00000215440, ENSG00000215447, ENSG00000215464, ENSG00000215477, ENSG00000215478, ENSG00000215483, ENSG00000215486, ENSG00000215586, ENSG00000215720, ENSG00000215734,
ENSG00000215765, ENSG00000215790, ENSG00000215811, ENSG00000215812, ENSG00000215838, ENSG00000215864, ENSG00000215878, ENSG00000215909, ENSG00000216331, ENSG00000216364, ENSG00000216378, ENSG00000216439, ENSG00000216621, ENSG00000216657, ENSG00000216723, ENSG00000216775, ENSG00000216781, ENSG00000216835, ENSG00000217041, ENSG00000217178, ENSG00000217268, ENSG00000217330, ENSG00000217372, ENSG00000217488, ENSG00000217643,
ENSG00000217718, ENSG00000217746, ENSG00000217801, ENSG00000217825, ENSG00000217862, ENSG00000217878, ENSG00000218018, ENSG00000218029, ENSG00000218175, ENSG00000218180, ENSG00000218213, ENSG00000218226, ENSG00000218261, ENSG00000218283, ENSG00000218483, ENSG00000218586, ENSG00000218617, ENSG00000218676, ENSG00000218713, ENSG00000218749, ENSG00000218772, ENSG00000218803, ENSG00000218902, ENSG00000218980, ENSG00000219149,
ENSG00000219222, ENSG00000219253, ENSG00000219298, ENSG00000219375, ENSG00000219433, ENSG00000219487, ENSG00000219582, ENSG00000219681, ENSG00000219700, ENSG00000219784, ENSG00000219790, ENSG00000219881, ENSG00000219891, ENSG00000219930, ENSG00000219992, ENSG00000219993, ENSG00000220076, ENSG00000220204, ENSG00000220343, ENSG00000220347, ENSG00000220378, ENSG00000220412, ENSG00000220666, ENSG00000220745, ENSG00000220804,
ENSG00000220871, ENSG00000220960, ENSG00000221184, ENSG00000221879, ENSG00000221990, ENSG00000222439, ENSG00000223012, ENSG00000223117, ENSG00000223282, ENSG00000223375, ENSG00000223398, ENSG00000223401, ENSG00000223403, ENSG00000223428, ENSG00000223433, ENSG00000223455, ENSG00000223473, ENSG00000223475, ENSG00000223478, ENSG00000223485, ENSG00000223488, ENSG00000223498, ENSG00000223505, ENSG00000223508, ENSG00000223509,
ENSG00000223519, ENSG00000223528, ENSG00000223538, ENSG00000223546, ENSG00000223559, ENSG00000223635, ENSG00000223650, ENSG00000223653, ENSG00000223669, ENSG00000223725, ENSG00000223734, ENSG00000223741, ENSG00000223745, ENSG00000223746, ENSG00000223749, ENSG00000223768, ENSG00000223797, ENSG00000223799, ENSG00000223803, ENSG00000223804, ENSG00000223812, ENSG00000223813, ENSG00000223815, ENSG00000223828, ENSG00000223836,
ENSG00000223849, ENSG00000223864, ENSG00000223866, ENSG00000223884, ENSG00000223896, ENSG00000223935, ENSG00000223946, ENSG00000223962, ENSG00000223982, ENSG00000223984, ENSG00000224031, ENSG00000224032, ENSG00000224040, ENSG00000224043, ENSG00000224059, ENSG00000224063, ENSG00000224066, ENSG00000224078, ENSG00000224082, ENSG00000224086, ENSG00000224093, ENSG00000224097, ENSG00000224110, ENSG00000224136, ENSG00000224149
